Organism: Saccharomyces cerevisiae S288C
Source: Saccharomyces Genome Database phenotype annotations

Genes whose perturbation gives this phenotype (28):
- ASC1 (40S ribosomal protein RACK1 ASC1): null, classical genetics, pH 4.5 PMID:16362369
- BEM2 (GTPase-activating protein BEM2): null, systematic mutation set PMID:16598687
- BOL3 (Bol3p): null, homozygous diploid, YEPG PMID:32461271
- CIN8 (kinesin motor protein CIN8): null, classical genetics, pH 4.5 PMID:16362369
- DBF2 (serine/threonine-protein kinase DBF2): null, classical genetics PMID:18048916; reduction of function, classical genetics PMID:18048916
- GUP1 (O-acyltransferase): null, classical genetics, minor growth defect PMID:17042752
- HMI1 (ATP-dependent 3'-5' DNA helicase): null, systematic mutation set PMID:16598687
- HXK2 (hexokinase 2): null, homozygous diploid, glucose (2%), decrease in resistance to sorbic acid in media containing 2% glucose; 64% growth relative to 100% no PMID:38034742
- ISU1 (iron-binding protein ISU1): null, homozygous diploid, YEPG PMID:32461271
- JNM1 (Jnm1p): null, classical genetics, pH 4.5 PMID:16362369
- MIG1 (transcription factor MIG1): null, homozygous diploid, glucose (2%), mild decrease in resistance to sorbic acid in media containing 2% glucose; 81% growth relative to 10 PMID:38034742
- NFU1 (Nfu1p): null, homozygous diploid, YEPG PMID:32461271
- PAT1 (deadenylation-dependent mRNA-decapping factor PAT1): null, systematic mutation set PMID:16598687
- PCK1 (phosphoenolpyruvate carboxykinase PCK1): null, homozygous diploid, glucose (2%), mild decrease in resistance to sorbic acid in media containing 2% glucose; 79% growth relative to 10 PMID:38034742
- REG1 (protein phosphatase regulator REG1): null, homozygous diploid, glucose (2%), decreased resistance to sorbic acid in media containing 2% glucose; 67% growth relative to 100% norm PMID:38034742
- RGT1 (Rgt1p): null, homozygous diploid, glucose (2%), minor decrease in resistance to sorbic acid in media containing 2% glucose; 92% growth relative to 1 PMID:38034742
- RGT2 (glucose sensor): null, homozygous diploid, glucose (2%), decreased resistance to sorbic acid in media containing 2% glucose; 62% growth relative to 100% norm PMID:38034742
- RIB4 (lumazine synthase RIB4): null, systematic mutation set PMID:16598687
- RMD8 (Rmd8p): null, systematic mutation set PMID:16598687
- SIP4 (Sip4p): null, homozygous diploid, glucose (2%), decreased resistance to sorbic acid in media containing 2% glucose; 54% growth relative to 100% norm PMID:38034742
- SMI1 (Smi1p): null, classical genetics, pH 4.5 PMID:16362369
- VAM6 (Vam6p): null, systematic mutation set PMID:16598687
- VMA1 (H(+)-transporting V1 sector ATPase subunit A): null, classical genetics PMID:18048916
- VMA10 (H(+)-transporting V1 sector ATPase subunit G): null, systematic mutation set PMID:16598687
- VMA2 (H(+)-transporting V1 sector ATPase subunit B): null, classical genetics PMID:18048916
- VPS34 (phosphatidylinositol 3-kinase VPS34): null, systematic mutation set PMID:16598687
- YCK1 (serine/threonine protein kinase YCK1): null, homozygous diploid, glucose (2%), mild decrease in resistance to sorbic acid in media containing 2% glucose; 77% growth relative to 10 PMID:38034742
- YDL114W (short-chain dehydrogenase/reductase): null, systematic mutation set PMID:16598687

Phenotype: resistance to chemicals: decreased (sorbic acid)
Parent terms: is a resistance to chemicals: decreased
